Organism: Macaca mulatta
Source: Gene Ontology annotations
Aspect: biological process
Evidence codes: IEA electronic annotation

Genes annotated directly: involved in, IEA (4):
ISL1, NEUROG1, POU4F1, TIFAB

Further genes annotated to more specific terms (3):
SEMA3F, PLXNA4, PLXNA3

GO term: trigeminal nerve development
The process whose specific outcome is the progression of the trigeminal nerve over time, from its formation to the mature structure. The trigeminal nerve is composed of three large branches. They are the ophthalmic (V1, sensory), maxillary (V2, sensory) and mandibular (V3, motor and sensory) branches. The sensory ophthalmic branch travels through the superior orbital fissure and passes through the orbit to reach the skin of the forehead and top of the head. The maxillary nerve contains sensory branches that reach the pterygopalatine fossa via the inferior orbital fissure (face, cheek and upper teeth) and pterygopalatine canal (soft and hard palate, nasal cavity and pharynx). The motor part of the mandibular branch is distributed to the muscles of mastication, the mylohyoid muscle and the anterior belly of the digastric. The mandibular nerve also innervates the tensor veli palatini and tensor tympani muscles. The sensory part of the mandibular nerve is composed of branches that carry general sensory information from the mucous membranes of the mouth and cheek, anterior two-thirds of the tongue, lower teeth, skin of the lower jaw, side of the head and scalp and meninges of the anterior and middle cranial fossae.
Identifier: GO:0021559
Synonyms: cranial nerve 5 development; cranial nerve V development
Parent terms: is a cranial nerve development
Child terms with annotated genes: trigeminal nerve morphogenesis (3)
